microRNA set: negative regulation of collagen biosynthetic process (GO:0032966)
Species: Mus musculus
Database: miEAA, GO Annotations indirect mature

microRNAs (35):
- mmu-let-7i-5p
- mmu-miR-126a-3p
- mmu-miR-133a-3p
- mmu-miR-135a-5p
- mmu-miR-135b-5p
- mmu-miR-139-5p
- mmu-miR-140-3p
- mmu-miR-142a-3p
- mmu-miR-146a-3p
- mmu-miR-146a-5p
- mmu-miR-146b-5p
- mmu-miR-155-5p
- mmu-miR-17-5p
- mmu-miR-181b-5p
- mmu-miR-190a-5p
- mmu-miR-1942
- mmu-miR-1a-3p
- mmu-miR-206-3p
- mmu-miR-223-3p
- mmu-miR-27a-3p
- mmu-miR-27b-3p
- mmu-miR-29b-1-5p
- mmu-miR-301b-3p
- mmu-miR-335-3p
- mmu-miR-340-5p
- mmu-miR-342-3p
- mmu-miR-34a-3p
- mmu-miR-34a-5p
- mmu-miR-34c-5p
- mmu-miR-377-3p
- mmu-miR-380-3p
- mmu-miR-410-5p
- mmu-miR-425-5p
- mmu-miR-543-3p
- mmu-miR-98-5p
